uveal melanoma
Saccharomyces cerevisiae S288C, Alliance of Genome Resources disease annotations

A uveal cancer that has material basis in uvea pigment cells.

Identifier: DOID:6039
Synonyms: melanoma of uvea
Parent terms: is a melanoma; is a uveal cancer
Evidence codes: IEA electronic annotation; IMP mutant phenotype; ISS sequence or structural similarity

Associated genes (4):
- GPA1 (guanine nucleotide-binding protein subunit alpha): implicated via orthology, IEA based on GNAQ (Hsa)
- GPA2 (guanine nucleotide-binding protein subunit alpha): implicated via orthology, IEA based on GNAQ (Hsa)
- JHD2 (histone demethylase): marker via orthology, IEA based on KDM5B (Hsa)
- TIF11 (translation initiation complex factor eIF1A): implicated, IMP PMID:29206102; ISS based on EIF1AX (Hsa) PMID:29206102
